GO term: dTTP biosynthetic process
Species: Caenorhabditis elegans
Database: Gene Ontology annotations
Description: The chemical reactions and pathways resulting in the formation of dTTP, deoxyribosylthymine triphosphate.
Identifier: GO:0006235
Synonyms: dTTP anabolism; dTTP biosynthesis; dTTP formation; dTTP synthesis
Parent terms: is a deoxyribonucleoside triphosphate biosynthetic process; is a pyrimidine deoxyribonucleoside triphosphate biosynthetic process; is a pyrimidine deoxyribonucleotide biosynthetic process; is a dTTP metabolic process
Aspect: biological process
Evidence codes: IBA biological aspect of ancestor; IEA electronic annotation

Genes annotated directly (2):
- tyms-1 (Thymidylate synthase): involved in, IEA
- dtmk-1 (Thymidylate kinase): involved in, IBA; IEA
